GO term: male germ-line sex determination
Species: Caenorhabditis elegans
Database: Gene Ontology annotations
Description: The determination of sex and sexual phenotype in a male organism's germ line.
Identifier: GO:0019100
Parent terms: is a primary sex determination, germ-line; is a germ-line sex determination; is a male sex determination
Aspect: biological process
Evidence codes: IGI genetic interaction; IMP mutant phenotype

Genes annotated directly (3):
- fkh-6 (Forkhead transcription factor fkh-6): involved in, IGI with tra-1 PMID:14993191
- cul-2 (Cullin-2): involved in, IMP PMID:17609115
- fem-1 (Sex-determining protein fem-1): involved in, IMP PMID:6541600
